Gene class: Cell line expression cluster 2: Mucus-secreting cells - Unknown function
Species: Homo sapiens
Database: Human Protein Atlas

Genes (94):
FIBCD1, DOCK6, AKR7A3, PLPP2, STX1A, INSL3, HDAC11, SPACA4, ARHGEF16, IHH, B3GNT3, RAP2A, HTR2A, NXPE4, SACK1E, CRYBA2, MAP4K3, FAM177B, CHMP5, ETFRF1, PTPRH, TMEM198, PLCB1, SMIM44, FCGBP,
F5, MC4R, MAP7, LRP5, SAXO5, NXPE2, AZGP1, ENSG00000259171, INPP1, PPP1R36, GMDS, MIA3, LTBP4, GRIP2, C17orf100, GPR153, FOXA3, WNT4, SDCBP2, TFF3, FANCL, SPRED2, RNASE4, SEZ6L2, TAF1A,
TM4SF5, ENSG00000270249, B3GALT2, CST3, NT5C1B, MDK, CLDN18, EPHA4, TBC1D8, C2CD4A, SDK1, PGPEP1, CAPN8, S100A6, PIWIL1, CTF1, CAPN9, PTK6, OTULINL, B3GNT6, LYPD8, ADAM28, PIGZ, KLHL32, ITLN2,
FXYD3, ANG, TMEM61, PRSS36, GNRH2, LCE1E, SLC17A9, TLE3, FER1L6, RIOK3, SPIRE2, CA8, SPNS2, CFAP65, TACR2, GRIN2C, SELENOW, LIMS4, SSTR5
